Met1-linked polyubiquitin deubiquitinase activity (GO:0061815)
Mus musculus, miEAA, GO Annotations indirect mature

microRNAs (9):
mmu-miR-1195, mmu-miR-1199-5p, mmu-miR-17-5p, mmu-miR-203-3p, mmu-miR-24-3p, mmu-miR-3089-5p, mmu-miR-3106-5p, mmu-miR-384-3p, mmu-miR-546
